Organism: Homo sapiens
Source: Human Protein Atlas

Genes (467):
AAMP, ABITRAM, ACTN1, ACTN2, ACTN3, ACTN4, ACTR1A, ACTR1B, ACVR1B, ADAMTS20, ADCY2, ADCY3, ADCY5, ADCY9, ADH1A, ADH1B, ADH1C, ADNP, ADORA1, ADORA2A, ADRB2, AGBL5, AGTPBP1, AHI1, AIDA,
AKT1, AKT3, ALKBH2, ALKBH8, ANKRD13A, ANKRD35, ANKRD65, ANKS6, ANO10, ANO3, APC2, ARFGAP1, ARHGAP1, ARL13B, ARL15, ARL16, ARL3, ARL6, ATF6, ATP2A2, ATP2B4, ATXN10, AXDND1, AXIN1, BAG5,
BBS5, BBS9, BCL3, BMP2, BRAF, C19orf44, C2CD4C, C7orf57, CACNA1C, CAMK1G, CAMK2N1, CAMSAP2, CAPSL, CATSPER2, CCDC14, CCDC32, CCDC40, CCDC66, CCRL2, CDC42EP5, CDK18, CDKN1B, CDKN2A, CDKN2B, CEP131,
CEP290, CEP41, CEP55, CEP70, CEP76, CEP83, CEP89, CERS5, CFAP126, CFAP221, CFAP300, CFAP36, CFAP418, CFAP52, CFAP54, CFAP57, CFAP97, CHD8, CHRM4, CILK1, CKAP2, CKAP2L, CKAP5, CLNS1A, CLTA,
CNGA1, CREB3, CRX, CRYBG3, CSNK1D, CSNK2A1, CSNK2A3, CSPP1, CSTPP1, CTNNB1, CUEDC1, CXCR2, DAPK3, DCTN1, DDC, DDX59, DEGS1, DLD, DLG4, DNAAF2, DNAAF6, DNAH2, DNAI1, DNAJA4, DNAJB13,
DNALI1, DPCD, DPYSL2, DRC11, DRC4, DYNC2I1, DYNC2I2, DYNC2LI1, DYNLT2B, DZIP1L, E2F7, EFCAB7, EGFR, EHD1, EHD2, EHD3, EHD4, EIF5, EML4, ENKD1, ENSG00000198211, ENSG00000251569, ENSG00000265118, ENSG00000271254, ENSG00000272772,
ENSG00000286185, EPB41L3, ERICH3, ESRRA, EVC, EVC2, EVI2A, EYA1, FAM149B1, FAN1, FBF1, FBN2, FBXO21, FBXO38, FGFR1, FHDC1, FKBP1A, FKBP1B, FKBP1C, FLAD1, FPR3, FSIP2, FZD4, FZD6, FZD8,
GABARAPL1, GALNT11, GIGYF1, GLIS3, GPATCH1, GPR161, GPR180, GPR183, GPR50, GPR75, GPRC5A, GPRC5C, GRHL3, GRIN2B, GSTM1, GSTM3, GSTM4, GSTM5, GTSE1, GUCA1B, HAUS3, HERC4, HSD3B1, HSD3B2, HTR7,
HYDIN, IDO1, IFT20, IFT22, IFT38, IFT43, IFT46, IFT52, IFT56, IFT57, IFT70A, IFT70B, IFT81, IFT88, IGBP1, IGBP1C, IGF1R, IL10RA, INVS, IQCB1, IQCE, KATNIP, KIAA0753, KIAA1671, KIF26B,
KIF3A, KIF7, KIF9, KIFC1, KLHL4, KMT5B, L3MBTL3, LANCL1, LDHB, LDLRAD1, LEPR, LPAR3, LRRC34, LRRC46, LRRCC1, LZTFL1, MACIR, MAP2, MAP2K5, MAP4, MAP4K5, MAP7D3, MAP9, MAPK1, MAPK3,
MAPK6, MAPKAP1, MARCKS, MARCKSL1, MCM2, MIB1, MICAL1, MINDY3, MNS1, MRPL11, MRPS5, MTR, MVB12B, MYO5A, MYOF, NAA11, NAA15, NALCN, NBPF1, NBPF10, NBPF11, NBPF12, NBPF14, NBPF15, NBPF19,
NBPF20, NBPF26, NBPF8, NCAPD2, NECAB1, NEFH, NEK1, NEK2, NEK3, NEK8, NINL, NME5, NME8, NOAZFP, NPHP3, NRCAM, NUAK1, NUDCD3, NYAP2, OCRL, ODF2, OFD1, OPN3, OPRL1, PACSIN2,
PARP4, PCDHA2, PCDHA8, PCM1, PDE11A, PDE4B, PDE4D, PDGFRA, PDIA6, PDZD7, PDZD9, PHGDH, PHLPP2, PIK3CA, PIK3CD, PIK3R4, PINLYP, PJA2, PKHD1, PLCB4, PMM2, PPARA, PPID, PPP2R3B, PPP2R3C,
PPP3R1, PPP3R2, PPP4R4, PQBP1, PRKAA1, PRKACA, PRKACB, PRKACG, PRKCI, PSKH1, PSMA6, PSMB7, PSME3, PTCH1, PTK2, PTPN13, PTPRM, RAB11A, RAB11B, RAB11FIP3, RAB11FIP5, RAB23, RAB34, RAB8A, RCAN2,
RFX2, RHOU, RILPL1, RILPL2, RITA1, RO60, ROBO1, RPAP2, RPAP3, RPGR, RPGRIP1, RPGRIP1L, RSC1A1, RSL1D1, RSPH10B, RSPH10B2, RUNDC3B, S100B, SASS6, SCAPER, SCNN1G, SDCCAG8, SEPTIN11, SEPTIN2, SEPTIN3,
SEPTIN6, SEPTIN7, SEPTIN8, SEPTIN9, SGTB, SKA1, SKP1, SLC12A4, SLC6A14, SMAD6, SMG1, SMG5, SMG8, SMO, SNAP23, SNRNP200, SNX10, SPAG1, SPAG8, SPEF2, SPHK1, SPIRE2, SRA1, SSTR3, ST13,
STAG1, STING1, STK11, STK16, STRADB, STRN3, SUFU, SUGCT, SYNE2, SYNGAP1, TAF1A, TAOK1, TCHP, TCTN1, TDO2, TEX9, TGFBR1, TMEM138, TMEM237, TMEM252, TOGARAM1, TOLLIP, TOM1L2, TPD52, TRIO,
TRIP11, TTBK2, TTC21B, TTLL6, TTLL9, TUBA1A, TUBA1B, TUBA1C, TUBA3C, TUBA3D, TUBA3E, TUBA4A, TUBB, TUBB1, TUBB2A, TUBB2B, TUBB3, TUBB4A, TUBB4B, TUBB6, TUBB8, TUBB8B, TUBGCP5, TULP3, UGGT1,
UPF2, UPF3A, UTRN, VHL, VPS37B, VPS37C, VPS50, WASHC5, WDR11, WDR47, WDR49, WNT5A, XPO1, ZC4H2, ZFAND2B, ZNF835, ZSCAN18

Gene class: Primary cilium (subcellular location)
